Organism: Mus musculus
Source: miEAA, miRTarBase mature

microRNAs (3):
mmu-miR-17-5p, mmu-miR-30e-5p, mmu-miR-26a-5p

microRNA set: Ythdf3
